COPS5
Homo sapiens, Harmonizome dataset Hub Proteins Protein-Protein Interactions

COP9 signalosome subunit 5. The protein encoded by this gene is one of the eight subunits of COP9 signalosome, a highly conserved protein complex that functions as an important regulator in multiple signaling pathways. The structure and function of COP9 signalosome is similar to that of the 19S regulatory particle of 26S proteasome. COP9 signalosome has been shown to interact with SCF-type E3 ubiquitin ligases and act as a positive regulator of E3 ubiquitin ligases. This protein is reported to be involved in the degradation of cyclin-dependent kinase inhibitor CDKN1B/p27Kip1. It is also known to be an coactivator that increases the specificity of JUN/AP1 transcription factors. [provided by RefSeq, Jul 2008] (NCBI Entrez Gene Database, 10987)

Link: http://www.ncbi.nlm.nih.gov/gene/10987
Set type: hub protein
Association: protein-hub protein associations from aggregated protein-protein interaction data
Measurement: association by data aggregation

Genes (132):
HSPA1L DYNLL1 COPS8 UCHL1 ATRN GFI1B SAP130 DAPK1 ERN1 KLHL15 BASP1 RNF139 HSPA6 AMOTL1 CUL4B RACK1 SMAD4 HSPA7 WDR6 FBXO22 AMOT DCAF1 KLHL22 YWHAG NEDD8
HNF4G MYG1 LRCH2 MIF SHISA5 MEF2D DDB1 UCHL3 SREBF2 PALS1 FBXO17 HSPA5 ATP5F1A PPOX DCAF4 USP14 CARD11 LIN7C COPS7B RORA MAX NR4A2 MAP3K3 UBE2H GFER
CUL5 ARHGEF11 COPS4 DCAF11 HIF1A COPS3 LRRC14 COPS7A TOR1AIP2 MYH9 FLOT1 CUL4A NCOA1 S100A7 TMOD1 FBXO46 NOD1 PPARG MAP3K11 CPSF1 F2RL1 MAP2K2 MYH10 FBL MAP4K3
PTGS2 FBXO11 HSP90AB1 CUL1 MDM2 KLHL42 SMAD2 NCKIPSD TRAF2 DDB2 HNF4A KLHL18 PLAC8 KLHL13 UBE2I CDKN1B GPS1 COPS2 CUL2 BCL3 VHL CFTR SKP2 TXN ITGB2
PPP1R12A TP53 MAP3K7 MAP4K5 CUL3 VTN MAPK14 BTBD2 ERCC8 JUN RBX1 LRR1 KLHL9 ESR1 KLHL24 DOCK7 WNK1 PALM2AKAP2 HAND2 HTR6 HSPA1A STOML2 JUND CCNDBP1 MPDZ
NR4A3 MAPRE1 PATJ MEF2C EPB41L2 COPS6 YWHAZ
